Disease: congenital disorder of glycosylation type IIw
Species: Rattus norvegicus
Database: Rat Genome Database disease ontology annotations
Description: A congenital disorder of glycosylation type II that is characterized by liver dysfunction, coagulation deficiencies, and profound abnormalities in N-glycosylation of serum specific proteins and that has material basis in heterozygous mutation in the G6PT1 gene (SLC37A4), which encodes glucose-6-phosphate translocase, on chromosome 11q23.
Identifier: DOID:0051051
Synonyms: CDG2W
Parent terms: is a congenital disorder of glycosylation type II; is a autosomal dominant disease
Evidence codes: ISO sequence orthology

Genes annotated directly (1):
- Slc37a4 (solute carrier family 37 member 4): ISO from OMIM; ISO from ClinVar PMID:21629566
